Disease: Autoimmune Lymphoproliferative Syndrome, Type V
Species: Homo sapiens
Database: Rat Genome Database disease ontology annotations
Description: An autosomal dominant complex immune disorder characterized by autoimmune thrombocytopenias and abnormal lymphocytic infiltration of nonlymphoid organs, including the lungs, brain, and gastrointestinal tract, resulting in enteropathy. (OMIM)
Identifier: DOID:9007445
Synonyms: ALPS5; AUTOIMMUNE LYMPHOPROLIFERATIVE SYNDROME DUE TO CTLA4 HAPLOINSUFFICIENCY; CHAI; CTLA4 HAPLOINSUFFICIENCY WITH AUTOIMMUNE INFILTRATION; CTLA4-RELATED CONDITION; IDAIL
Parent terms: is a autoimmune lymphoproliferative syndrome
Evidence codes: IAGP association of genotype and phenotype

Genes annotated directly (1):
- CTLA4 (cytotoxic T-lymphocyte associated protein 4): IAGP from ClinVar; IAGP from OMIM; IAGP from ClinVar PMID:16199547; 6 more
